PMC8168470-Table 5.Xlsx-Casp-1 GSDMD Up-GSE116347-spleenB16
Homo sapiens, Enrichr library Rummagene signatures

Study: PMC8168470, GSE116347
Set type: gene sets mined from supplementary tables of open-access papers
Resource: https://rummagene.com/

Labelled up (20):
ADAM8 ALDOC ANXA2 ANXA2P2 AREG BID COX17 DGKH EEA1 GGH GRTP1 GSTO1 LAMC1 LMNA LSR MMP9 NUCB2 RCN1 SDC4 TLR7
